Organism: Schizosaccharomyces pombe
Source: Gene Ontology annotations
Aspect: cellular component
Evidence codes: IBA biological aspect of ancestor

Genes annotated directly (1):
- rsc7 (RSC complex subunit Rsc7): part of, IBA

Further genes annotated to more specific terms (1):
- rrp8 (rRNA methyltransferase Rrp8)

GO term: chromatin silencing complex
Any protein complex that mediates changes in chromatin structure that result in transcriptional silencing.
Identifier: GO:0005677
Parent terms: is a nuclear protein-containing complex
Child terms with annotated genes: eNoSc complex (1)
